Organism: Homo sapiens
Source: CellMarker 2.0
Tissue: Kidney
Condition: normal

Marker genes (13):
- AQP3 (aquaporin 3 (Gill blood group)): review (PMID 34843404)
- AQP2 (aquaporin 2): review (PMID 34843404)
- SCNN1B (sodium channel epithelial 1 subunit beta): review (PMID 34843404)
- NPNT (nephronectin): review (PMID 34843404)
- AVPR2 (arginine vasopressin receptor 2): review (PMID 34843404)
- HSD11B2 (hydroxysteroid 11-beta dehydrogenase 2): review (PMID 34843404)
- SCNN1G (sodium channel epithelial 1 subunit gamma): review (PMID 34843404)
- FXYD4 (FXYD domain containing ion transport regulator 4): review (PMID 34843404)
- KCNE1 (potassium voltage-gated channel subfamily E regulatory subunit 1): review (PMID 34843404)
- APELA (apelin receptor early endogenous ligand): review (PMID 34843404)
- KCNJ10 (potassium inwardly rectifying channel subfamily J member 10): review (PMID 34843404)
- ELF5 (E74 like ETS transcription factor 5): review (PMID 34843404)
- RHBG (Rh family B glycoprotein): review (PMID 34843404)

Cell type: Collecting duct-principal cell, Kidney
Papers: How Many Cell Types Are in the Kidney and What Do They Do. Annual review of physiology 2021 (PMID 34843404)
